synaptic membrane adhesion
Canis lupus familiaris, Gene Ontology annotations

The attachment of presynaptic membrane to postsynaptic membrane via adhesion molecules that are at least partially embedded in the plasma membrane.

Identifier: GO:0099560
Synonyms: synapse adhesion between pre- and post-synapse
Parent terms: is a cell-cell adhesion; part of synapse organization
Aspect: biological process
Evidence codes: IBA biological aspect of ancestor; IEA electronic annotation

Genes annotated directly: involved in, IBA; IEA (7):
CDH10, CDH9, GPC4, LRFN4, LRFN5, LRRC4B, PTPRF

Genes annotated directly: involved in, IEA (14):
CADM1 CDH6 ELFN1 ELFN2 FLRT3 IL1RAP ITGA3 LRRC4 LRRC4C NLGN1 NTNG1 NTNG2 PTPRD PTPRS

Genes annotated directly: involved in, IBA (4):
- TENM2 (teneurin transmembrane protein 2)
- TENM3 (teneurin transmembrane protein 3)
- LINGO3 (leucine rich repeat and Ig domain containing 3)
- TENM4 (teneurin transmembrane protein 4)
